Organism: Homo sapiens
Source: Human Phenotype Ontology gene annotations

Genes with this phenotype in their diseases (9):
- CDC73 (cell division cycle 73): Parathyroid carcinoma (ORPHA:143, frequent); Hyperparathyroidism-jaw tumor syndrome (ORPHA:99880, frequent)
- MSH3 (mutS homolog 3): MSH3-related polyposis (ORPHA:480536, frequent); familial adenomatous polyposis 4 (OMIM:617100, 2/4)
- NF2 (NF2, moesin-ezrin-radixin like (MERLIN) tumor suppressor): Full schwannomatosis (ORPHA:93921, occasional)
- FH (fumarate hydratase): hereditary leiomyomatosis and renal cell cancer (OMIM:150800, 22/22); Hereditary leiomyomatosis and renal cell cancer (ORPHA:523, occasional)
- LZTR1 (leucine zipper like post translational regulator 1): Full schwannomatosis (ORPHA:93921, occasional)
- APC (APC regulator of Wnt signaling pathway): Attenuated familial adenomatous polyposis (ORPHA:220460, occasional)
- SMARCB1 (SWI/SNF related BAF chromatin remodeling complex subunit B1): Full schwannomatosis (ORPHA:93921, occasional)
- COQ6 (coenzyme Q6, monooxygenase): Full schwannomatosis (ORPHA:93921, occasional)
- FGFR3 (fibroblast growth factor receptor 3): severe achondroplasia-developmental delay-acanthosis nigricans syndrome (OMIM:616482, 1/3)

Phenotype: Uterine leiomyoma
The presence of a leiomyoma of the uterus.
Identifier: HP:0000131
Synonyms: Benign uterine leiomyomas; Uterine fibroid
Parent terms: is a Uterine neoplasm
